# Fatty acid metabolism

Organism: Homo sapiens
Source: miEAA, miRPathDB Reactome mature

microRNAs (2):
- hsa-miR-155-5p
- hsa-miR-615-3p
